Set: PMC9528698-NIHMS1835045-supplement-Supp Table 45 15.xlsx-TTN control-Gene TTN
Species: Homo sapiens
Database: Enrichr library Rummagene kinases
Study: PMC9528698
Set type: gene sets mined from supplementary tables of open-access papers
Resource: https://rummagene.com/

Genes (96):
- DEPTOR (DEP domain containing MTOR interacting protein)
- PSME4 (proteasome activator subunit 4)
- AK4 (adenylate kinase 4)
- FAR2 (fatty acyl-CoA reductase 2)
- NPPB (natriuretic peptide B)
- CD36 (CD36 molecule (CD36 blood group))
- GLIS3 (GLIS family zinc finger 3)
- GUCY2D (guanylate cyclase 2D, retinal)
- PSMA1 (proteasome 20S subunit alpha 1)
- CXCR4 (C-X-C motif chemokine receptor 4)
- GAB1 (GRB2 associated binding protein 1)
- FAM117B (family with sequence similarity 117 member B)
- MS4A4E (membrane spanning 4-domains A4E)
- WASHC2A (WASH complex subunit 2A)
- ELMO1 (engulfment and cell motility 1)
- ANTXR1 (ANTXR cell adhesion molecule 1)
- ZDHHC14 (zDHHC palmitoyltransferase 14)
- ALCAM (activated leukocyte cell adhesion molecule)
- INSR (insulin receptor)
- MS4A4A (membrane spanning 4-domains A4A)
- TCF7L1 (transcription factor 7 like 1)
- FKBP5 (FKBP prolyl isomerase 5)
- PSTPIP2 (proline-serine-threonine phosphatase interacting protein 2)
- CHKA (choline kinase alpha)
- KLF9 (KLF transcription factor 9)
- AK4P3 (adenylate kinase 4 pseudogene 3)
- GRB10 (growth factor receptor bound protein 10)
- NHSL1 (NHS like 1)
- HIPK2 (homeodomain interacting protein kinase 2)
- HHIPL1 (HHIP like 1)
- CDC42EP3 (CDC42 effector protein 3)
- TBXAS1 (thromboxane A synthase 1)
- GPR34 (G protein-coupled receptor 34)
- NRIP1 (nuclear receptor interacting protein 1)
- ZNF189 (zinc finger protein 189)
- CCND3 (cyclin D3)
- NCOA3 (nuclear receptor coactivator 3)
- PDE3B (phosphodiesterase 3B)
- TSC22D3 (TSC22 domain family member 3)
- PALD1 (phosphatase domain containing paladin 1)
- MRPL44 (mitochondrial ribosomal protein L44)
- PDGFC (platelet derived growth factor C)
- LHFPL6 (LHFPL tetraspan subfamily member 6)
- CPM (carboxypeptidase M)
- CD99 (CD99 molecule (Xg blood group))
- CNTRL (centriolin)
- OGFRL1 (opioid growth factor receptor like 1)
- SRGAP2 (SLIT-ROBO Rho GTPase activating protein 2)
- ST6GALNAC3 (ST6 N-acetylgalactosaminide alpha-2,6-sialyltransferase 3)
- P2RY12 (purinergic receptor P2Y12)
- SLC1A3 (solute carrier family 1 member 3)
- CALCRL (calcitonin receptor like receptor)
- EXOC3L2 (exocyst complex component 3 like 2)
- CTDSPL (CTD small phosphatase like)
- PTEN (phosphatase and tensin homolog)
- PTPRG (protein tyrosine phosphatase receptor type G)
- SMARCA2 (SWI/SNF related BAF chromatin remodeling complex subunit ATPase 2)
- FMN1 (formin 1)
- ZBTB16 (zinc finger and BTB domain containing 16)
- SLITRK4 (SLIT and NTRK like family member 4)
- WASF2 (WASP family member 2)
- MEGF9 (multiple EGF like domains 9)
- TPM1 (tropomyosin 1)
- TXNIP (thioredoxin interacting protein)
- ADGRG6 (adhesion G protein-coupled receptor G6)
- PKP2 (plakophilin 2)
- WASHC2C (WASH complex subunit 2C)
- RCSD1 (RCSD domain containing 1)
- HECTD4 (HECT domain E3 ubiquitin protein ligase 4)
- DAPK1 (death associated protein kinase 1)
- HERPUD1 (homocysteine inducible ER protein with ubiquitin like domain 1)
- PPARGC1B (PPARG coactivator 1 beta)
- ATG4A (autophagy related 4A cysteine peptidase)
- SORT1 (sortilin 1)
- IMP3 (IMP U3 small nucleolar ribonucleoprotein 3)
- ANKRD22 (ankyrin repeat domain 22)
- TBC1D16 (TBC1 domain family member 16)
- SRGAP1 (SLIT-ROBO Rho GTPase activating protein 1)
- DLGAP2 (DLG associated protein 2)
- ZNF846 (zinc finger protein 846)
- PRKCE (protein kinase C epsilon)
- PAOX (polyamine oxidase)
- ACTA1 (actin alpha 1, skeletal muscle)
- CD163 (CD163 molecule)
- PDK4 (pyruvate dehydrogenase kinase 4)
- CSGALNACT1 (chondroitin sulfate N-acetylgalactosaminyltransferase 1)
- FGD2 (FYVE, RhoGEF and PH domain containing 2)
- CLEC4E (C-type lectin domain family 4 member E)
- MRC1 (mannose receptor C-type 1)
- AIDA (axin interactor, dorsalization associated)
- LDLRAD4 (low density lipoprotein receptor class A domain containing 4)
- CERS6 (ceramide synthase 6)
- FOXN3 (forkhead box N3)
- VSIR (V-set immunoregulatory receptor)
- MAN1A1 (mannosidase alpha class 1A member 1)
- CCT6B (chaperonin containing TCP1 subunit 6B)
